microRNA set: EMC2
Species: Homo sapiens
Database: miEAA, NPInter precursor

microRNAs (4):
- hsa-mir-137
- hsa-mir-181c
- hsa-mir-216b
- hsa-mir-181d
